# ventricular cardiac muscle cell development

Organism: Homo sapiens
Source: Gene Ontology annotations
Aspect: biological process
Evidence codes: IEA electronic annotation; ISS sequence or structural similarity

The process whose specific outcome is the progression of a ventricular cardiac muscle cell over time, from its formation to the mature state. Cardiac muscle cells are striated muscle cells that are responsible for heart contraction. The ventricle is the part of the heart that pumps blood out of the organ.

Genes annotated directly (7):
- BMP10 (bone morphogenetic protein 10): involved in, IEA; ISS PMID:10072785
- CCNB1 (cyclin B1): involved in, IEA
- CDK1 (cyclin dependent kinase 1): involved in, IEA
- FHL2 (four and a half LIM domains 2): involved in, IEA
- HEY2 (hes related family bHLH transcription factor with YRPW motif 2): involved in, ISS; IEA
- NKX2-5 (NK2 homeobox 5): involved in, ISS PMID:8900537
- NKX2-6 (NK2 homeobox 6): involved in, ISS; IEA

Further genes annotated to more specific terms (1):
- PROX1 (prospero homeobox 1)

Identifier: GO:0055015
Synonyms: ventricular cardiomyocyte development; ventricular heart muscle cell development
Parent terms: is a cardiac muscle cell development; part of ventricular cardiac muscle cell differentiation
Child terms with annotated genes: ventricular cardiac myofibril assembly (1)
